Rosuvastatin Action Pathway
Homo sapiens, SMPDB, Enrichment Map gene sets

Identifier: SMP0000092

Genes (21):
- FDPS (farnesyl diphosphate synthase)
- SQLE (squalene epoxidase)
- GGPS1 (geranylgeranyl diphosphate synthase 1)
- EBP (EBP cholestenol delta-isomerase)
- MVK (mevalonate kinase)
- MSMO1 (methylsterol monooxygenase 1)
- LSS (lanosterol synthase)
- MVD (mevalonate diphosphate decarboxylase)
- IDI1 (isopentenyl-diphosphate delta isomerase 1)
- HMGCR (3-hydroxy-3-methylglutaryl-CoA reductase)
- DHCR24 (24-dehydrocholesterol reductase)
- ACAT2 (acetyl-CoA acetyltransferase 2)
- LIPA (lipase A, lysosomal acid type)
- NSDHL (NAD(P) dependent 3-beta-hydroxysteroid dehydrogenase NSDHL)
- PMVK (phosphomevalonate kinase)
- CYP51A1 (cytochrome P450 family 51 subfamily A member 1)
- SOAT1 (sterol O-acyltransferase 1)
- HSD17B7 (hydroxysteroid 17-beta dehydrogenase 7)
- FDFT1 (farnesyl-diphosphate farnesyltransferase 1)
- TM7SF2 (transmembrane 7 superfamily member 2)
- SC5D (sterol-C5-desaturase)
